Cheilitis
Homo sapiens, Harmonizome dataset DISEASES Text-mining Gene-Disease Association Evidence Scores 2025

A lip disease characterized by the inflammation of the lips; which may include the perioral skin, the vermilion border and the labial mucosa. (Human Disease Ontology, DOID_1762)

Set type: disease
Association: gene-disease associations from automated text-mining of biomedical literature
Measurement: association by text-mining

Genes (152):
CD4 TNF MBTPS2 CRP CD8A IL6 RARS1 GCG IL17A ALB IFNG SLC52A1 IL1B FLG SLC39A4 IL1A TP53 IFNA1 IL22 ATP12A ATP4A CAST ACE IL10 PKP1
AIRE FLG2 GPT LTF CXCL8 IL4 KRT10 SERPING1 IFNA2 DSG3 IL2 INS IFNA17 MEN1 IFNA10 DSG1 IFNA4 IFNA16 IFNA7 IFNA8 IFNA21 IFNA14 IFNA6 IFNA5 IFNA13
SST CD1B CD1E RARG CD1A GAST IL17F CD1C CARD14 LMBRD1 KRT6A CD1D TGFB1 HTN3 IL13 SLC52A2 STATH ACE2 POMC SLURP1 IL5 SSB CLEC7A PPIG PDXP
DSP TLR2 TRPV3 KRT16 ELN KNG1 CARD9 KRT6B AAAS VIP CD274 CSF2 GPT2 FOXP3 A2ML1 CAMP CSF3 PPY CDKN2A STAT3 DEFB4A TRIM21 IL17RA MALT1 PTH
IL36RN CHGA TOR1A IVL HAMP KRT14 MMP9 SLC25A32 MTOR COL17A1 PRTN3 HLA-DRB1 DOCK8 RFK KRT15 TNFRSF10A RNASE2 DST STAT1 EGF PXDNL PXDN CD68 AP1S3 PNPO
PDXK TGM1 KRT13 EGFR CARMIL2 SDC1 FERMT1 PDCD1 IL18 IL12RB1 CYP3A4 PIK3C2A NOD2 IL23A CCL2 CD83 SLC5A6 TCN1 AMN JAK1 MPO DELE1 TAS2R14 TSLP HMGCR
IGF1 FLAD1
